Gene set: Rhabdomyolysis
Species: Homo sapiens
Database: Harmonizome dataset CTD Gene-Disease Associations
Description: Necrosis or disintegration of skeletal muscle often followed by myoglobinuria. (Experimental Factor Ontology, EFO_0003867)
Link: http://ctdbase.org/detail.go?type=disease&acc=MESH:D012206
Set type: disease
Association: gene-disease associations by manual literature curation
Measurement: association by literature curation

Genes (660):
INS, CYP2C8, TNF, CYP3A4, CASP3, IL6, ABCB1, BCL2, IFNG, CAT, FOS, IL1B, PRL, TGFB1, FAS, NPPA, DRD2, RELA, REN, CYP2D6, CCL2, BAX, JUN, MAPK1, CXCL8,
AKT1, MAPK3, NOS2, EDN1, DRD1, ABCB11, NFKB1, BDNF, BCL2L1, CASP8, HMOX1, EGR1, PPARG, MPO, CASP9, AGT, IL4, IL10, SLC22A2, PPARA, NPY, ALB, KCNH2, VEGFA, TP53,
NR3C1, SOD2, ICAM1, POMC, NPPB, NOS3, SERPINE1, CYP3A5, PTGS2, SREBF1, NR1I2, UGT1A1, CALCA, VCAM1, GSK3B, MMP9, CREM, APOA1, TIMP1, MMP2, STAT3, GSTP1, ARC, NFKBIA, PARP1,
IL2, DUSP1, CYP2C9, ABCA1, CXCL10, MYC, HSPA8, SOD1, CPT1A, CYP1A2, CCL3, CDKN1A, NR1I3, IL1A, IL12B, FASLG, CDKN1B, CYP2E1, CRH, SLC22A1, COL1A1, DDIT3, FASN, FOSB, LPL,
PCNA, CES2, CALR, SCARB1, ATP2A2, MAPK8, GABRA1, CYP2C19, FN1, ADRB1, APOB, HSPA5, GFAP, BCL2L11, GOT2, ABCC2, KRT8, NR4A1, CCND1, TAC1, EIF4EBP1, MAOA, APP, CXCL1, CYP1A1,
SPP1, EGR2, CYP2B6, BIRC5, S100A9, JUNB, CAMK2A, GADD45A, ABCC3, TIMP2, S100A8, MAOB, GPX1, SCD, F2, CDK5, TH, TNFSF10, ADRB2, GABRG2, LEP, HIF1A, OPRM1, SDC4, BID,
CNR1, GRM1, CASP7, CRP, ABCB4, CCN2, HMGCR, CD36, HMGCS1, IGFBP5, FOSL2, IGF1, ACTB, CLU, VIM, HTR2C, PDYN, CX3CL1, SLC22A3, CTSD, NQO1, CREB1, PENK, PKM, CA2,
EGFR, ADIPOQ, ALDH1A1, CYBA, MDM2, DUSP6, NOS1, FADS2, FGB, SLC6A4, CTNNB1, ASNS, POR, IL2RA, ACTA2, BAK1, SGK1, PDIA3, CSF2, PLAT, MAP2, NTS, BAD, FDFT1, SLC17A6,
APOE, PDK4, ADORA1, GJA1, LOX, ABCC1, NFATC4, XIAP, INHBE, BNIP3, PER2, RGS2, CD40, ECH1, VDAC1, ALDH2, CASP6, PRKCD, KCNJ6, JAK1, ABCG2, THBS1, NFE2L2, RHOA, MGLL,
CYBB, LHB, FABP1, UGT1A3, MAP2K2, ACTR3, COMT, EHHADH, PTGS1, CKB, GAD1, ADORA2A, ACOX1, FOXO1, ME1, NGF, OPRL1, GRIN2A, PPP3CA, HSP90AB1, ATF3, NUPR1, SNCA, MAPK14, CDKN1C,
CYP4A11, GRIN2B, MBP, F3, FMO1, IL5, ENO1, OXT, CASP4, TAGLN, TRIB3, CASP12, IGFBP1, LCN2, CTSL, HDC, ID2, GPAM, UGT1A6, CYCS, TFRC, CEBPB, DDIT4, ADAMTS1, FYN,
PLEKHG1, DLST, CASP2, PLG, NR1D1, HSPA1A, CDH1, PRKCE, PRKCB, ABCC4, PHGDH, ACSL5, S100B, PCSK9, GAP43, RAC1, CALB1, GRIA2, ATP5F1B, HSPD1, KDR, ACO2, GABRB1, HTR3A, LDLR,
PHB1, DHCR24, ENTPD1, PRKCA, HSF1, SLC75A1, STAT6, SERPINB1, GSTA3, ENC1, GSTT1, S100A4, ST3GAL6, RELN, HDAC1, TNNI3, S1PR1, PPP1R15A, MKI67, EDNRB, SREBF2, ACACB, FKBP1B, FNDC3A, UGT1A8,
NOX4, GAPDH, MDH1, H2AX, KCND2, TLR4, C1QBP, LAMC2, XBP1, CCND2, HSPE1, SLCO1B1, E2F1, IL12A, GRINA, ATG3, MGMT, PRLR, SLC2A3, PPP3R1, RPSA, APOC3, MTHFD2, ATF4, GCLC,
SLC16A1, PER1, GNAS, HMGCS2, GPT, ARHGAP45, OAT, TF, MAP2K5, CD44, GATA4, RGS4, AVP, MEF2A, PRDX2, LITAF, GSK3A, SYNE1, ABCC12, PSEN1, AK5, PLCL1, STRIP2, CXCL2, HSP90AA1,
ABCC6, GAL, CALM2, TNFRSF10B, PPARD, GRIA1, ASS1, SUCLG1, INHA, HSPA9, NTF3, TUBA1A, ARPP21, DCAF8, RAMP2, BOK, ATF6, HSPA2, CALM3, PXMP4, HTR1A, PRKACA, GABRA2, PIGA, MAPK9,
RAF1, LDHB, FLRT3, PTK2, PLLP, NDUFS2, TK2, BBC3, CAMK4, AGTR1, GSTA2, EEF1A1, PKLR, GJB1, CDC42, ECI2, KCNJ4, PATJ, ADRA1D, KIFC1, SOCS7, TXNRD1, EPHX1, CYP51A1, MAP1B,
GRIK5, NPC1L1, CDK2, CCKBR, MYH7, RRM2, IRS1, THNSL2, FSHB, DEPP1, GNB1, NINJ1, SRXN1, TTLL11, ANXA1, CCND3, WARS1, SLC22A5, AFP, ATP1A1, CYP27A1, GRM5, FABP2, COL3A1, GSTM1,
OPRK1, AQP2, MTTP, GNAI2, SYT9, TMEM125, TGFB2, IL18, PTEN, CSNK2A1, ACADL, NEFH, KLF4, AKR7A3, SELE, APOA4, NCF1, SOWAHA, APOA2, DRD3, ALDOA, CRYAB, CCL5, PCK1, SLC1A4,
HOMER1, FGF2, KCNJ3, NR1H3, LSS, NCALD, NRN1, PPP1R2, TUFM, ERP29, NRP1, DHCR7, CBLN1, DCAF6, EIF5A, DPYD, UGT2B17, NDUFA5, HGF, CTSB, EIF2AK3, EIF2S1, ACADM, MAPT, PGAM1,
HINT1, ATP5MC3, GNB2, DGAT1, YWHAE, PGK1, PPARGC1A, B3GALNT2, RHOB, CYB5A, ECI1, C3, ODC1, NDUFAB1, ATP6V1B2, SCN1B, GABARAPL1, ITGB2, CD14, ACAT1, VCAN, CCNE2, IGF1R, SLC12A3, CHGA,
VCL, SLC1A5, DNAJC3, UCP2, AFMID, ATG4B, OPRD1, CDK4, ALAD, SLC25A3, SSR3, CRY1, TIMM10B, FOSL1, NT5E, SLC27A2, CD40LG, FOXO3, GABRA4, PSMD4, CYP7A1, ELOVL3, AIFM1, ATP5F1A, GLS,
EARS2, ATRX, KLF6, ELOVL2, LMO7, GFRA2, ATP5F1D, BAAT, ATP5F1E, RARB, PPP1CA, GLRA1, SULT1C2, CD74, EIF4B, HPS1, JUND, RPS6, VWF, NDUFV2, CLIC1, LDB2, DOCK7, PDIA4, ANXA4,
TUBA1B, LIPC, ASL, SFXN1, ST13, TGFBR2, CCNA2, CEBPA, PFKFB3, NME1, S100A10, PRKCZ, SLC46A1, ACSS2, GRIN1, NGFR, PLCB1, BNIP3L, PCSK1N, SLC28A1, MT2A, HSPA6, UCP1, ACAA1, MAP3K7,
GCNT2, CARS1, TNFRSF11B, CAPN2, ADRB3, TAT, GPX2, HTR2A, EPO, ETFB, ACSL6, OTC, SMPD1, GRK5, HAO2, PRCP, SOCS6, ANGPTL6, GPR88, SYT11, NAPEPLD, SEPTIN8, PLCG1, SLC22A7, RB1,
SERPINC1, CDC25A, DLAT, GPNMB, HRK, PPP2R1A, HIGD1A, TNFRSF1A, PPP1R1B, KCNA4, NTNG1, ANXA5, TRPM6, RRAS2, ACACA, CALM1, TGFBR1, DPYSL2, NME2, HPCA, SERPINH1, SLC66A2, SLC6A3, ID1, PRKACB,
ISYNA1, PTN, CFLAR, SCNN1A, PSAT1, PRKAA1, UCHL1, MMP1, CCT2, IRF9
